glutamate metabolic process
Pseudomonas aeruginosa PAO1, Gene Ontology annotations

The chemical reactions and pathways involving glutamate, the anion of 2-aminopentanedioic acid.

Identifier: GO:0006536
Synonyms: glutamate metabolism; glutamic acid metabolic process; glutamic acid metabolism
Parent terms: is a amino acid metabolic process; is a dicarboxylic acid metabolic process
Child terms with annotated genes: L-glutamate catabolic process (1); ammonia assimilation cycle (2); L-glutamate biosynthetic process (3)
Aspect: biological process
Evidence codes: IDA direct assay

Genes annotated directly (1):
- carB (carbamoyl phosphate synthase large subunit): involved in, IDA PMID:6402363

Further genes annotated to more specific terms (4):
gdhA, PA3602, gltB, gdhB
